after
Homo sapiens, Harmonizome dataset GeneRIF Biological Term Annotations

Set type: biological term
Association: gene-biological term associations from literature-supported statements describing functions of genes
Measurement: association by literature curation

Genes (2157):
MIR1-1 PCM1 MT1F IL33 MIR142 ZAP70 KRT8 ADRA2A S1PR1 MATK CFH MIR219A1 NF2 WDR62 DOK1 ITGA2B AMY1A PPP2R5C TRIP10 HHIP POU5F1 BCR HSD17B7 WNT3 PAK6
USH2A AMH RNF123 IL19 ACKR3 MRTFA CRHR1 PYY DDAH2 IL9 EDN1 NR3C2 CCNF CD3G KPNA2 MT1L DAB1 RORC GJB2 CGB3 CIAPIN1 CCL5 TNF FOLH1 BDKRB1
PHLPP1 HCST CA9 GRB7 ITGB1 GDF9 ST8SIA2 BBC3 IL21 ANP32B CDC25B LCN2 IGFBP6 LRRK2 HSD11B2 CDKN1A TLR1 LSP1 CMA1 HMGB1 SLC19A3 HVCN1 VASP B3GAT1 AHR
RIPK1 CACNA1I SPRN MGLL AURKA HDAC3 PTK2 MVP DPP4 ESR1 FST NHERF1 NEIL1 VCAM1 ENTPD1 BECN1 CBFB PAPSS1 AGR2 GALC CES2 UPF1 RASSF5 SNAI2 HIF1A
CXCL11 TIMP1 FHOD1 P2RY12 PRKAA2 OXTR SELENOW FASN HSPA5 CDH2 CDC25A ECE1 ARHGAP35 CDKL5 FZR1 HPSE IFNG UCP1 HMOX1 CDA TNFRSF14 PRL KDR NPHS1 ABCB4
NPM1 ALS2 IFNK SPINK5 BMP4 ADH1B TGFBI B4GALNT2 CREBBP DERL1 MPL MYH10 ACVR2B CUL4B MIR137 SEMG2 ERN1 CASP8 BCL6 PPARA BNIP3 THBD SOX4 CD38 NFYA
SLC2A2 RECQL4 FLT3 SLC16A1 TOP2A PYCARD KDM3B P2RX7 ITPR1 HSPG2 DNAJB1 REC8 AREG RAB4A HTR3C CDH5 ITIH5 S100P AUTS2 BLVRA CXCL5 PMS2 CD40 CHMP5 MLANA
TP73 JAK2 DHX16 ESR2 CD3D SPARC DNAJC3 TMSB4X C9 NFATC1 SOD2 S100A2 GNA11 TGFB2 CHEK2 HTR2A SSX2 PGC KMT5A SH2B1 ATG7 BCAN UNG DDAH1 PAX2
AKT1 ALB KAT2B MAPT MS4A1 THOP1 DNMT3L HTR3D FCGR2A COP1 TPMT FBN1 MYOG PPM1D PTTG1 FSTL3 TOMM40 CGB5 EIF2AK4 HJV VWF PROZ GLTP BOLA3 DDIT4
BDKRB2 REG4 CSF2 ANXA1 APOA1 CRYAA MST1R PIK3CG RHOA BAG6 NME2 PPARGC1A LEPR TOPBP1 KLK11 UCHL5 CKB CCR4 REST RAD9A TRMT44 GAD2 PARK7 IL11 IL10
KLK5 ANGPT1 SLC25A32 S100A14 AMBP TRIM39 LEPQTL1 SOST MIRLET7D APOM NOS1 ERAS CYP2C9 LIMK1 ABCC1 GALK2 YY1 GP6 MOB1A HTRA1 VIM PROM1 PSIP1 KCNH1 GYS1
OGG1 FBH1 LPAR1 CD53 NFKB1 CANX PRNP CSF1 MYL1 CHRNA1 CTSS THBS1 SMAD3 NFYB PIN1 DES POT1 SGPL1 KL TAB1 TIMP2 F11 GATM ERCC4 ALDH2
DAOA GLI1 WNT3A SMAD4 RUNX1 MYBPC3 LPA TNFSF12 SLC6A12 IL4 CLEC3B CD8A EIF4E PRKD2 ATP5PF PRKCD ESM1 HSP90AA1 NGFR AGTR1 NPR3 HSPA6 C5 PABPC1 TERT
MIR302A HOXB13 MIR208B MAPK14 TNFAIP3 CD81 CNDP1 SCARB1 H6PD CBX5 TNNI3 JAG1 TSC1 MYD88 TAC1 ADH1A BACE2 B2M OPTN PABPN1 PTCH1 BRCA2 TM4SF1 TRGV9 NCF4
MMP13 AKT2 MIR34A H2AX PRDM9 RLN2 MEF2A COL5A2 LBP CD2 PARG APC BCHE ADORA2A MAP2K2 JAM3 PGF NFAT5 WNT5B NCSTN SLC26A4 CLU FGFBP1 FNDC5 F2RL2
ADIPOR1 PLEKHA7 GEMIN2 ADM CCL3 RBM5 HFE AQP1 NANOG NOS2 NPY C2CD4B BCL2 FN1 TYMP ABCG8 SIGLEC1 MUS81 SRC CNP ALDH1A1 GJA8 EPAS1 KIR3DL1 WNT2
NCR3 STK11 ABCC2 GRIN1 SLC38A2 ERCC2 SUMO2 CEACAM1 GTF2F1 ESRRA NME1 MSH6 UCP3 PPBP POLH IL1R1 PRKCE NDC80 PPP1CA CHRNA3 RNLS TFPI2 CEACAM5 IL16 BSG
GBP2 MDM2 MUC5B CPT2 PRM1 BNIP3L IFNL3 SOD1 MALAT1 SOAT1 PITX2 SOX2 GPC3 CCL27 NPPA GPNMB RPS19 RAB11A CHAT PML TIMD4 IL17A CTF1 GOLGA2 IFN1@
RPS6KA1 CAMP SCD MRC1 FBXW7 ACE2 HGF ULK1 CXCL13 CCL20 MS4A2 ABCB1 MEFV OTUD6B CRH TNPO3 APOH ERBB2 CARD11 MMP1 GCKR CCR7 ITPR2 CHRNA9 KIR2DL4
YWHAQ VNN1 RAD50 CALR ARSB CLCN3 MIR122 SF1 CDH17 CAPN3 CTAG1B ADORA2B NR3C1 FCN2 TUBA1B CX3CL1 CBS SLC7A1 TNFRSF1B TNC ATR SGMS1 RAP2B FLT4 TCEA1
GPT RYR3 CDKN2A PLAU PLSCR1 PRF1 LCAT TNXB CXCR3 SLC10A1 ARRB2 P2RX5 CASR CASP1 TRPM2 MMP14 GRIN3A GSTP1 PDCD6IP SERPINF1 MB CNR2 FMNL1 BTRC CSF3
ADAM8 CD28 IL17F SMG8 EDNRB ATF3 BDNF MIR133B DHX32 BLM CASP7 PTGS1 A2M KCNJ11 CBR1 CDK1 SOCS2 LMAN1 MAST2 KRAS BCL2L11 FBLN5 MIR520H IL6 CD4
MYCN ABCA2 CLDN1 PARP1 RNF216 SLC11A2 ST18 MCM6 ARG1 BGLAP CYP27B1 XRCC4 CHEK1 AKT1S1 CYP3A5 SLC2A5 MIR106B ITGB3 MAP1LC3A APLN MIR192 TRAF3 GJA1 TEK SP7
DFFA WNT1 TREM1 SUMO1 PTPN22 AAMP MYO1C MCM7 CCNA2 NPPC RAD52 TIAL1 OLR1 SLC44A4 SLC18A2 CASK SYK SFTPD KNSTRN CYP17A1 CD82 CHIT1 LGALS8 ATG5 TK1
RPS6KB1 GRK2 NAIP EPHA4 BTK RHOB GDF15 CYP2C8 TRPV3 MAP3K14 PRDX4 RRM2B PIBF1 SCN5A MIR10B F2RL1 IRAK4 NEK4 IL17RA TP63 LAT2 STMN1 DDB2 MUC2 POSTN
SERTAD1 PPP1R11 PDGFB SIGMAR1 ROS1 MTRR MECP2 FGF9 SCN9A PTK2B SLPI HSPB2 GNAQ NEU1 DRD4 FGB GJA3 GRK6 YAP1 NGF MYO1B MIR125B2 MGP ZHX2 IDE
KCNQ1 ITGAL PTGES2 ATF4 CD80 OCA2 MIR16-1 RAD9B SUPT5H ATP1A3 F3 ADAMTS4 DHFR HOXA9 CFI SEC62 COMP SHBG ABCG5 CYP1A1 MET TMBIM6 HLA-DRB1 RLN1 TGFBR1
PRKG1 MBP S100A7 CFLAR FSHR CCL2 ACAN SOX17 SMG1 BMP5 CCNE1 TRPV1 AHSG IBSP SLC39A3 CIITA TRPC6 VASN PDGFRB IGFBP5 AMACR HSPA4 CYP4F2 GSTZ1 CYP2C19
COL2A1 ADA PDCD4 VKORC1 DICER1 DDX54 BIN1 NEUROG3 KEL PMF1 DCX BRCA1 SMARCA5 HTR1A MAPK9 TIRAP MIR155 C4B CENPF SH3TC2 MT1H CFHR3 ABCF1 NET1 XYLT1
CCL21 PTGFRN MKI67 PTGS2 LIPH PRDM1 IL4R FGFR1 BIRC5 CCNT1 SMAD6 MSMB MIR29A KIR3DS1 KIR2DS5 HSD17B12 LIPG CD226 SPDEF APOA5 SFN JUN CD9 EPOR SOCS3
ERCC8 ARF4 GJA4 MAGEC2 ITGAX SDCCAG8 TMPRSS11A CLEC7A MFAP5 SIRT6 XRCC6 RHEB CHRNA7 NAPEPLD IL6R TLR4 TNNT2 PAPPA PLK3 PPP1R7 CDC42 AS3MT C5AR1 EGR1 SERPINE1
NCK1 PPP2R5A DPPA3 ST2 PTH1R UTS2 S100A4 SPP1 HLA-DQB1 PENK PRM2 CENPA MIR92A1 BAG3 TNFSF10 NR1H3 IL1A TNFSF13B MYH7 SPINT1 KLK2 GATA1 AKAP5 KLK13 SLC5A5
OTULIN PMAIP1 ALDOB ARL11 HSP90B1 FABP2 NRF1 TLR8 FKBP5 TBX21 HRH1 AIM2 MAP2K7 KCNQ3 MSH2 ABCC8 ADORA3 ELP1 HSPA12B GPX4 NTS NQO1 MAML1 CLDN10 MAOA
HDGF NOX5 ANK3 SENP1 BRAF KIR2DL3 DEFB4A RND2 MC1R GGT1 RIPK3 CD40LG GNE CRADD MAPK3 KLRC4 ATP2A2 S100A1 PAFAH1B2 CDIP1 SLC2A3 LTB4R SCD5 MUC1 ATF2
PHF20 TMSB15A SLC11A1 SLC2A4 DKK1 GUCY2C CSMD1 KLRD1 RAPSN BIRC7 BAK1 IL1RN HEMK2 MAP2K6 SQSTM1 MIR150 BAZ1A GP5 ACVR1 PDLIM5 H1-2 UMOD RRP8 MUC3A GTF2B
MT1G HSPD1 KIF5B CALM1 GSN UNC93B1 RGR CYP7A1 CTSD APEX1 TG NES SMARCD3 HAVCR2 CD163 MYOC INHBB RBP4 GRB2 SSRP1 MIR423 NR4A2 HTR4 PDGFC RAB3GAP1
ZEB2 MIR221 NUCB2 CCR3 STIM1 ACTN4 AGGF1 HTR1B ITGA2 CD55 CDH11 IL3RA CKMT2 HDAC4 HMOX2 FGFR3 UBXN1 KRT5 NFATC4 TFAP2A RUNX2 PTPN6 NOTCH1 MMP10 CNTF
TNFSF4 CEBPB TRPC5 SCNN1A DTL E2F6 PRKN ATM KIF11 MAP2K3 CCL1 MMP20 CHGA SIX1 IAPP MT1B ACE SLC30A8 CREB1 HLA-A DMP1 SMAD7 CDKN1C HSF1 FSTL1
ITGAM ASAH2 C19orf48P CCND1 TXN APOA4 GRM3 PPP2R3C PIWIL1 NFKB2 NPHS2 PTGER3 NUF2 FPR1 LGALS1 GJB6 HRK MT-ND1 PPID TGM1 MC3R FLI1 P2RY1 CACNA1H BCL2L1
MMP12 SLC67A1 GNB3 TLK1 TPO PTPN11 ABCG2 AIFM1 NFKBIB MIR340 ATMIN HTRA4 ATF6 IRF3 GH1 MTA1 LDLR PF4 RND3 CP OGN FECH IGFBP1 KLRK1 G6PD
IL2RG CAT AQP5 E2F4 INPP5D TP53INP1 DBH SELENON CDK2 ABCB11 SLC10A2 FLNA CDC6 FGFR4 ABCA3 MIR93 UPF2 CEBPA DGKH AURKB COL3A1 SLC19A1 CTSB MERTK CCND3
CD83 APOBEC3G FGL2 PLD2 IL5 DNAH12 TYR LIF RCHY1 ATP1A1 LILRB1 APP TNFRSF10B POR TMA7 GRIN2B CLIC1 POU5F1B MLN LUM TNFRSF19 CD3E MAD1L1 FASLG REN
LATS1 TFRC SPATA12 H1-8 CS C3 MMP7 MDM4 DMBT1 PAWR SLC2A1 OXT RRM1 MAPK11 GSTA1 SERPINB5 CCS ADIPOR2 SWAP70 SMAD1 TERC PDCD1 DHX36 PTGER4 LGALS7
DUSP1 ALK IKZF1 IVL KLK3 SELL CX3CR1 S100A8 PROS1 TBCE LRP1 GPRASP1 U2AF2 SRSF2 RRAS SCN8A MAPK8 CD36 USP5 KDM5A IL27 UHRF1 BAG1 GFAP MIR141
BUB1B DRD2 HAVCR1 CDX1 CD68 NEUROG2 MSTN CR1 RASSF7 IFNB1 DDIT3 SDHB CD74 IL7 CDKN2B SNAI1 ADRA1A RXFP1 BAD PTP4A3 ADAM33 RHO CASP3 CASP9 WASF2
ZFYVE16 FEM1A MTPAP PTGES UCHL1 OGT TIGIT TRIM24 EXO1 PRODH PDIA3 TAP2 HSPA1A MIR19B1 F2R PRAME CCL24 GAA PON1 PLIN1 GCK IGFBP2 PPARG EFNB2 AFP
PLCZ1 SMO RARA TFR2 AQP4 IFIH1 TNFRSF4 VEGFA FOXO3 CXCL8 MTOR BID RPA1 WFDC2 GHR CNR1 IGF2R XRCC3 ANPEP CETP HBEGF MARCHF1 IGF1 NRG1 IFNA1
FAS XRCC5 ANXA2 PKP2 BACE1 FAF1 TRDV2 KITLG TSHB CCNB1 PI3 FAF2 SLC22A12 CCKBR IL6ST NCF1 ZEB1 USO1 ADAM12 FCGR2B PRPH2 SLC28A3 PSCA FANCM GNAS
CRP ARL4A YWHAG BAX GLUD2 HSD17B1 CYP1A2 PRKAR1A VAV1 MUC4 AZGP1 IGF1R GPX3 CPB2 HYOU1 MIR17 TNNC1 TCF7L2 KIR2DS3 GRIN2A PER3 DGKZ ERG GP1BA CDH1
BAP1 REXO2 FDPS EPB41 PRRX1 YWHAB APOD IMPDH2 MUC16 P2RX4 MIR499A DUSP6 PDCD1LG2 CHRNB2 PLA2G7 ECRG4 LTBP1 AGTR2 TRPV4 CD63 FOXP3 CTNNB1 ADRA2C TXLNA SPRY2
DSG1 CFTR CST3 MIR143 CCM2 MT1E TTR APOE LCP2 MIR125B1 PAX9 CHCHD4 HCFC1 COQ10A RND1 CCL19 PSMC3 GC NBN IL18 WT1 CCR2 MAPK12 STUB1 F11R
TMPRSS6 TOP2B NAMPT NRDC PIM1 RETN CRISP2 TNK2 EPB41L3 LY96 GJC2 TSHR SFTPB TTK SAT1 HBA1 GFER RRN3 STING1 MX1 PON2 CAV1 PTHLH CTNNA1 RGS2
PLD1 CHRNB4 F13A1 TPCN1 MLYCD SCAI AGT PLCG2 NEO1 RBP1 IL32 NEWENTRY IL2RA PPARD SRY SLC1A5 CD44 SDC1 NFKBIA CALCR KMT2A IRS2 CD19 EPCAM FABP1
FHIT SLC1A2 PIDD1 CEBPE TNFSF15 USP11 GAL HCRT BARD1 GNA15 CYP2E1 MDK UBR5 CCN2 LHCGR TAC3 PLAT TLR7 KIR2DS2 NFS1 KCNA3 CYGB PLAC1 GSR NFE2L2
GBA1 MOS OTX2 FOXO1 SCN1A MAPK8IP3 BRD4 ADRB3 NTN1 TCF19 PRKD3 TNFRSF8 SERPIND1 STAT5B NT5C1A CALCA SEMG1 SLC15A1 ARMS2 BMP15 ENG YBX1 SERPINI1 RYR1 GSTT1
WFIKKN2 CIDEC USP1 APCS TNFSF11 LTF WRN ABCC3 MASP1 GZMB H1-1 NGB TRAF2 FUT7 RBBP8 IL22 SMN1 DGKA TMEM18 HOXC10 UGT1A1 CXADR STAT2 PPP1R2C TRIM5
MCL1 NUSAP1 MGMT ALPL SERPINE2 APOL1 HNRNPU HLA-G STIP1 TNFRSF11B C1QBP DRD3 TGFA GOT1 ROCK1 TBC1D4 SCNN1G MAOB IL13 MIR501 MAGOH ACP5 SMARCAL1 FAAH CD1A
MAP2K4 ENPP1 KAT5 RASSF1 KIR2DS1 MMP8 CD244 GZMK COL18A1 MIR21 KCNMA1 XIAP NTF3 LIPC ABCC4 UMPS ABCG1 TNFRSF1A SFTPC KIT PCDH10 KCNJ5 GHRH LPAR2 FPGS
SLAMF1 DFFB HNRNPA1 HLA-C PDPN TNFRSF10D SIGLEC9 RNASE3 CDC25C TET1 U2AF1 ANKK1 GSK3B MACC1 TNFRSF25 LAMTOR5 FMR1 LGR5 HTR2C PTN BRD2 DDB1 WWC1 AR GCG
CETN2 ACACA PTEN IMPDH1 PTPRZ1 ITGA9 ANGPT2 MCM9 DUSP2 TIA1 GBP1 NOTCH3 ALAS1 TNPO1 YES1 RHOD F10 MASP2 TEP1 MMP2 MIR210 KCNH2 IL12B FOXM1 EGFR
F7 FCGR3B TLR6 IGF2 CBL CXCL10 ACTN3 RPTOR ITGA5 TPH2 MCM10 BPIFA1 XDH KIN PPP3CB SRD5A2 BMI1 HRH3 GIP CYBA FGL1 SLC25A4 ARHGDIA KRT14 PPP1R13L
TLR3 INS PCSK5 CD93 SAMHD1 TMPRSS2 ID2 UGDH TRPC3 RB1 NONO CCR5 SAA1 TOP1 MAP2K1 TLR2 SLC26A5 TSNAXIP1 EPHB4 ICOS EIF3A PLAUR LRIG1 UNC5B TGM3
HSPB1 HSPA1B STAT3 ASIC2 MFAP2 LCK HOMER1 HSPA1L SUPT16H CCR6 MUC5AC PRDM7 ATP1A2 KLRC2 SLC30A4 SH2D1A TERF2 NOS3 KRT19 PCMTD1 SUMO3 AIMP1 PDGFA UBE2D2 NOTCH2
APOB FCN1 IER3 MEPE AVPR2 FUBP1 PTGER4P3 NDN TP53BP1 RUBCNL NPY1R INHBA DNMT1 CD34 TRIP12 ABHD12 MIR222 SLC6A2 MRPS30 POLL ACO2 AKR1B1 HNF1B FGF7 LPL
CD59 SLC39A2 COL1A2 NLRP3 MAFB TDP1 KRT18 APOBR MIR146A MIR33A CKM ATP7A GRN RAC1 HLA-E MITF LTA CYP3A4 SLC5A1 TAP1 PTPRC RAD23A IFITM3 PDK4 TNFRSF11A
RRM2 FGF5 SLC9A1 MAGEA3 CHRM3 NTSR1 ILK GSTM1 PLCD1 SRGAP2 EXOC5 SMAD2 WNT4 CXCL1 APRT EPHX1 IL15RA FGF23 NAT2 PPP1R1B OTUB1 LYVE1 STRA6 LEP CHRNA5
CXCR2 PDE4D CXCL16 CLEC4G SH3RF1 HTT CDC7 WASF1 CA3 TLR5 ADAP1 AATF AKAP9 CDT1 F2 AKR1B10 MME CHI3L1 VIP OPRM1 PSEN1 PIK3CA FCER2 POMP S100B
PDK1 HBB MAPK1 IER5 ABCD1 MYH9 GADD45A WWOX PINK1 EIF2AK3 MIR153-1 EGF HMGA2 CD52 EDNRA HSP90AB1 SPACA4 TRPM8 NOL4L S100A11 SLCO1B1 WTIP FTO CES1 MAD2L1
MIR196A2 MBL2 FLT1 IGFBP3 ZFYVE9 CRISP3 VCAN POLR3A LGALS13 SELP MIR424 ADCYAP1R1 COMT IL33R MT2A DCK PRKD1 NOD2 COX6C MAP3K5 MIR181B1 KLK12 ADIPOQ AOC3 PRKAA1
KCNJ6 CXCL12 HRH4 TRIM63 DAXX MDC1 CD46 ERCC6 MYBL2 TBC1D1 AICDA LIG3 SP1 CA2 IL15 BPI SLC29A1 PRKDC COX7B IFNL1 NOTCH4 MAGOHB PTGDS KCNQ2 GHRL
PPBPP1 PTGIS ZFYVE26 PLK2 HOXC6 TFAM HSPA8 TNFSF13 SPHK1 SHH ERBB3 BIRC6 VEGFD TAS2R38 EOMES MAL2 GATA4 IL18BP NCOA3 ITGAV KIR2DL2 ACKR2 CD86 PROC CACNA1A
PDGFRA PTH CHUK PRKCB ASAH1 NRAS SGCZ THPO COG2 MIF SCGB1A1 MAGED2 PSMB5 CHRM1 GDNF GSK3A BTLA POLI PNMT RAF1 CCL4 SCIMP MYC KLK1 CEACAM7
FYN NAGS HPX H2BC21 DIABLO ELANE FZD1 IRF7 UBD VEGFC PLK1 AKR1C2 P2RY6 E2F1 GINS2 ICAM1 MYOCD UGCG GAST IL1B RTN4R ATG12 REG3A CDK4 FCER1A
IL2 DUT CCN1 CD274 GAD1 HPRT1 PCSK9 UGT1A6 MID1 SLC6A3 UCP2 FMOD ETS1 CKAP2 SFRP4 TLR9 CD300C SORL1 DUSP10 CDCP1 CLCN5 CD14 TNFRSF9 IL23A UVSSA
PRKCA PDE4A CXCR1 PTPN1 IL22RA1 MTAP IL37 CXCR4 CTSK GRIP1 SMARCA1 MMP9 PNPLA3 RYR2 GCLC AGER COL6A3 FRZB EHF TRHR PDP1 STAP2 ODC1 ADRB2 CFP
ACHE ESRRG SNCA MIR145 LOXL2 FGF21 CCR1 SARAF GGH CDC45 DOK2 MAP1LC3B LGALS3 ARL8B ADCY8 KLF4 NDRG1 HNF4A F8 FABP4 HDAC1 MAP3K7 COL1A1 XAGE1B AURKC
POLR2B SSB MIR92A2 GATA3 INSR URGCP KRT10 ADRB1 IL12A SMURF2 CCL11 FOSL1 BRIP1 ADCY6 REL SIPA1 XAF1 ADAM17 CALB2 MIR193A ADRA2B PRDX2 P2RY2 CYSLTR1 UHRF2
CALM2 FCGR3A MYDGF KLK7 ALG11 CFL1 TF KIR2DL1 HRAS STAT5A FSCN2 HLA-DPB1 SERPINA1 SLC45A2 BMPR2 RPS14 TSC2 UBA5 GIPR MRE11 DTNBP1 WNT5A RIPK2 SLC6A4 HUWE1
AQP2 TUT4 SET PAX5 S100A9 STAT1 FGA DCLRE1B PCNA CAST SGK1 NASP ITLN1 TGFBR2 ADAMTS9 RPA2 DAO TRB PFN1 EP300 BAALC MLH1 F5 LEF1 TYMS
NMRAL1 CYCS FGF2 RHOC TMED3 GMNN TOPORS CSPG4 P4HB PGR POLG MPO CRABP1 NEFL DDX3Y CGA BMP7 CHRM2 COL11A1 IL36RN PAEP CAV3 ERBB4 ESPL1 VPS13A
TNFRSF10A ORM1 ENO2 HLA-B POMC MBL3P KRT20 STK3 NPY2R MC4R NPR2 GUCY1B1 POLK XPA AQP3 CACNA1C OCRL KLK14 KISS1 GBF1 CXCL9 EPO ASIC3 SLC8A1 SOX12
PALB2 RET FBXO5 SLC40A1 GPX1 MIR200B DEFB1 HBA2 HRH2 CYP21A2 CYP1B1 BMP2 ANXA5 ITGB2 DDC UQCC1 DYSF DEFA6 HSPB7 FGF1 CTLA4 IL23R TP53 CRK HTRA2
ELN APAF1 ADD1 NKX2-1 GRHPR SLC39A1 JAK3 GTF2F2 SREBF1 IFI27 S1PR5 NPPB CUL4A CD300A NR4A3 PRSS2 ATF1 HCN1 SIRT1 EPHX2 DMD TRPM7 RTN4 NEFH SMC1A
PEBP1 UBE2S ME1 IDO1 RELA GALNT2 SFPQ RARRES2 SRD5A1 MTHFR MOB1B HTATIP2 CYP2D6 SERPINA5 MMP3 ADCYAP1 SERPING1 SELE GLP1R NOD1 HTR3E CFHR1 HAMP HPGD ERCC1
EIF5A TRIM29 TGFB1 ECT2 HMGCR PAX6 DLK1 PTX3 TNNT1 CYP24A1 MIR205 STAR ITGAE ABCA1 TFPI SDHD FGFR2 FOS CDKN1B ADAMTS13 IRS1 HRG EZH2 DEFB103B ABL1
CACNA1F IL7R PPIA CRYAB KCNJ2 PSMB1 ATP1B3 RNASEL TFF3 FABP3 WBP2NL THADA DCLRE1C PTGDR2 PDLIM7 XRCC1 SP3 POLR3D AVP VDR NDUFC2 LMNA RPSA KIF1A TNNI1
CNN1 NOX4 NR5A2 COL4A3 GRIN2D ASIC1 MICA
